# vascular endothelial growth factor signaling pathway (GO:0038084)

Organism: Homo sapiens
Source: miEAA, GO Annotations indirect mature

microRNAs (334):
hsa-miR-1-3p hsa-miR-1-5p hsa-miR-101-3p hsa-miR-101-5p hsa-miR-103a-3p hsa-miR-105-5p hsa-miR-106a-5p hsa-miR-106b-5p hsa-miR-107 hsa-miR-10b-5p hsa-miR-1207-5p hsa-miR-122-5p hsa-miR-1236-3p hsa-miR-124-3p hsa-miR-1252-3p hsa-miR-125a-3p hsa-miR-125a-5p hsa-miR-126-3p hsa-miR-126-5p hsa-miR-1277-5p hsa-miR-128-3p hsa-miR-1283 hsa-miR-1285-3p hsa-miR-1292-5p hsa-miR-1293
hsa-miR-1297 hsa-miR-1301-3p hsa-miR-130a-3p hsa-miR-130b-3p hsa-miR-130b-5p hsa-miR-133a-3p hsa-miR-133b hsa-miR-134-5p hsa-miR-138-5p hsa-miR-139-3p hsa-miR-139-5p hsa-miR-140-5p hsa-miR-141-5p hsa-miR-144-3p hsa-miR-145-5p hsa-miR-147a hsa-miR-148b-3p hsa-miR-150-5p hsa-miR-155-5p hsa-miR-15a-5p hsa-miR-15b-5p hsa-miR-16-1-3p hsa-miR-16-2-3p hsa-miR-16-5p hsa-miR-17-3p
hsa-miR-17-5p hsa-miR-181a-5p hsa-miR-181d-5p hsa-miR-185-5p hsa-miR-186-5p hsa-miR-193b-3p hsa-miR-195-3p hsa-miR-195-5p hsa-miR-196a-3p hsa-miR-197-3p hsa-miR-199a-3p hsa-miR-199a-5p hsa-miR-19a-3p hsa-miR-19b-1-5p hsa-miR-19b-3p hsa-miR-200a-5p hsa-miR-200b-3p hsa-miR-200b-5p hsa-miR-200c-3p hsa-miR-203a-3p hsa-miR-204-5p hsa-miR-205-3p hsa-miR-205-5p hsa-miR-206 hsa-miR-20a-5p
hsa-miR-20b-5p hsa-miR-21-5p hsa-miR-211-3p hsa-miR-211-5p hsa-miR-2115-3p hsa-miR-216a-3p hsa-miR-218-5p hsa-miR-219a-5p hsa-miR-223-5p hsa-miR-26a-5p hsa-miR-26b-5p hsa-miR-27a-3p hsa-miR-27b-3p hsa-miR-296-5p hsa-miR-297 hsa-miR-299-3p hsa-miR-29a-3p hsa-miR-29b-3p hsa-miR-29c-3p hsa-miR-301a-3p hsa-miR-301b-3p hsa-miR-302b-5p hsa-miR-302c-5p hsa-miR-302d-3p hsa-miR-302d-5p
hsa-miR-30a-5p hsa-miR-30b-5p hsa-miR-30c-5p hsa-miR-30d-5p hsa-miR-30e-5p hsa-miR-31-3p hsa-miR-31-5p hsa-miR-3122 hsa-miR-3126-5p hsa-miR-3136-5p hsa-miR-3153 hsa-miR-3163 hsa-miR-3175 hsa-miR-3185 hsa-miR-3187-5p hsa-miR-32-3p hsa-miR-32-5p hsa-miR-3200-5p hsa-miR-320a-3p hsa-miR-324-5p hsa-miR-329-3p hsa-miR-329-5p hsa-miR-330-3p hsa-miR-331-3p hsa-miR-335-5p
hsa-miR-33a-3p hsa-miR-34a-5p hsa-miR-34b-3p hsa-miR-3609 hsa-miR-361-5p hsa-miR-3617-5p hsa-miR-362-3p hsa-miR-363-5p hsa-miR-3646 hsa-miR-3662 hsa-miR-3666 hsa-miR-3667-3p hsa-miR-3680-5p hsa-miR-3681-3p hsa-miR-3682-3p hsa-miR-369-3p hsa-miR-372-3p hsa-miR-373-3p hsa-miR-374a-3p hsa-miR-374a-5p hsa-miR-374b-3p hsa-miR-374b-5p hsa-miR-375-3p hsa-miR-378a-3p hsa-miR-383-5p
hsa-miR-3913-5p hsa-miR-3924 hsa-miR-3941 hsa-miR-409-3p hsa-miR-410-3p hsa-miR-422a hsa-miR-423-3p hsa-miR-424-5p hsa-miR-4252 hsa-miR-4263 hsa-miR-4269 hsa-miR-429 hsa-miR-4295 hsa-miR-4433b-5p hsa-miR-4439 hsa-miR-4446-5p hsa-miR-4448 hsa-miR-4464 hsa-miR-4465 hsa-miR-4471 hsa-miR-4477a hsa-miR-4483 hsa-miR-4490 hsa-miR-4497 hsa-miR-450a-1-3p
hsa-miR-4513 hsa-miR-4514 hsa-miR-451b hsa-miR-4524a-5p hsa-miR-4524b-5p hsa-miR-454-3p hsa-miR-4639-3p hsa-miR-4646-3p hsa-miR-4668-5p hsa-miR-4678 hsa-miR-4692 hsa-miR-4705 hsa-miR-4719 hsa-miR-4735-5p hsa-miR-4742-5p hsa-miR-4748 hsa-miR-4753-3p hsa-miR-4755-5p hsa-miR-4763-3p hsa-miR-4779 hsa-miR-4782-3p hsa-miR-4789-5p hsa-miR-4790-3p hsa-miR-4793-3p hsa-miR-4796-3p
hsa-miR-4799-5p hsa-miR-483-5p hsa-miR-484 hsa-miR-490-3p hsa-miR-490-5p hsa-miR-495-3p hsa-miR-497-5p hsa-miR-5006-3p hsa-miR-500a-5p hsa-miR-501-5p hsa-miR-503-5p hsa-miR-504-3p hsa-miR-504-5p hsa-miR-5047 hsa-miR-508-5p hsa-miR-513c-5p hsa-miR-514b-5p hsa-miR-5189-5p hsa-miR-518a-5p hsa-miR-5193 hsa-miR-519d-3p hsa-miR-520g-3p hsa-miR-520h hsa-miR-526b-3p hsa-miR-527
hsa-miR-548aa hsa-miR-548ah-5p hsa-miR-548ap-3p hsa-miR-548as-3p hsa-miR-548at-3p hsa-miR-548at-5p hsa-miR-548ay-3p hsa-miR-548az-5p hsa-miR-548e-5p hsa-miR-548m hsa-miR-548n hsa-miR-548t-3p hsa-miR-548t-5p hsa-miR-552-3p hsa-miR-552-5p hsa-miR-561-3p hsa-miR-567 hsa-miR-568 hsa-miR-5682 hsa-miR-5688 hsa-miR-5692a hsa-miR-5692b hsa-miR-5692c hsa-miR-5694 hsa-miR-5697
hsa-miR-576-5p hsa-miR-577 hsa-miR-580-3p hsa-miR-598-5p hsa-miR-600 hsa-miR-603 hsa-miR-605-3p hsa-miR-612 hsa-miR-623 hsa-miR-639 hsa-miR-641 hsa-miR-646 hsa-miR-649 hsa-miR-6501-3p hsa-miR-651-3p hsa-miR-6512-3p hsa-miR-6513-5p hsa-miR-6516-5p hsa-miR-660-3p hsa-miR-661 hsa-miR-670-5p hsa-miR-6715b-3p hsa-miR-6715b-5p hsa-miR-6720-5p hsa-miR-6733-5p
hsa-miR-6734-3p hsa-miR-6736-3p hsa-miR-6739-5p hsa-miR-6745 hsa-miR-6748-5p hsa-miR-6756-5p hsa-miR-6758-3p hsa-miR-6758-5p hsa-miR-6759-5p hsa-miR-6766-3p hsa-miR-6766-5p hsa-miR-6768-5p hsa-miR-6769a-5p hsa-miR-6769b-5p hsa-miR-6783-5p hsa-miR-6793-5p hsa-miR-6794-3p hsa-miR-6808-5p hsa-miR-6809-5p hsa-miR-6827-5p hsa-miR-6830-5p hsa-miR-6832-3p hsa-miR-6835-3p hsa-miR-6838-5p hsa-miR-6849-3p
hsa-miR-6855-3p hsa-miR-6856-5p hsa-miR-6857-3p hsa-miR-6860 hsa-miR-6870-3p hsa-miR-6871-3p hsa-miR-6873-5p hsa-miR-6875-5p hsa-miR-6893-5p hsa-miR-6895-5p hsa-miR-7-1-3p hsa-miR-7-2-3p hsa-miR-7106-5p hsa-miR-7151-3p hsa-miR-7156-3p hsa-miR-718 hsa-miR-765 hsa-miR-766-3p hsa-miR-7703 hsa-miR-7845-5p hsa-miR-7853-5p hsa-miR-8059 hsa-miR-8064 hsa-miR-8485 hsa-miR-877-3p
hsa-miR-877-5p hsa-miR-887-5p hsa-miR-9-5p hsa-miR-93-5p hsa-miR-939-3p hsa-miR-940 hsa-miR-942-3p hsa-miR-943 hsa-miR-95-5p
